# cellular response to light stimulus

Organism: Homo sapiens
Source: Gene Ontology annotations
Aspect: biological process
Evidence codes: IBA biological aspect of ancestor; IEA electronic annotation; IMP mutant phenotype; ISS sequence or structural similarity

Any process that results in a change in state or activity of a cell (in terms of movement, secretion, enzyme production, gene expression, etc.) as a result of a light stimulus, electromagnetic radiation of wavelengths classified as infrared, visible or ultraviolet light.

Genes annotated directly (2):
- TRPM1 (transient receptor potential cation channel subfamily M member 1): involved in, IMP PMID:19896109
- OPN5 (opsin 5): involved in, ISS; IBA; IEA

Genes annotated directly: involved in, IBA (12):
OPN1MW3, GPR52, OPN1LW, OPN1SW, OPN4, RRH, RGR, RHO, OPN1MW2, OPN1MW, OPN3, GPR88

Further genes annotated to more specific terms (88):
RHBDD1 AQP1 NEDD4 GNAT1 SMPD1 EIF2AK4 HYAL2 AURKB RGS9 RHNO1 CUL4B POLK ERCC4 XPA USP28 DSG1 PDE6H ST20 CRY1 METTL3 PCNA ACTR5 MAPK11 DDB1 KDM1A
MMP3 CUL4A PPID MMP2 BAK1 CERS1 TP53 ATF4 DDB2 SIRT1 MMP1 TRIAP1 PRKCD POLD3 NLRP1 CRY2 HYAL1 GNAT2 RBX1 NOC2L STK11 MME RUVBL2 MYC PDE6A
EIF2S1 PDE6B XPC N4BP1 CASP9 FBXW7 SLC24A2 INO80 PARP1 CDKN1A COPS9 ERCC1 MDM2 HYAL3 MMP9 TMEM161A SAG PTPRK CRIP1 YY1 SLC24A4 MAPK14 NPM1 RPL26 MFAP4
TIMP1 GRK1 MAPK13 TAF1 H2AC25 NSMCE3 MC1R ATR DHX36 PDE6C SDE2 MAP3K20 ZBTB1

Identifier: GO:0071482
Parent terms: is a response to light stimulus; is a cellular response to radiation
Child terms with annotated genes: G protein-coupled opsin signaling pathway (15); cellular response to UV (78); cellular response to blue light (2); cellular response to light intensity (2)
